# ABprpaa

Organism: Caenorhabditis elegans
Source: Alliance of Genome Resources curated wild-type expression

embryonic cell

Genes expressed here (4):
- ten-1 (EGF-like domain-containing protein;Teneurin-1;Tox-GHH domain-containing protein): (Nematoda Life Stage, in situ reporter) PMID:15936327
- elt-6 (Transcription factor elt-6): (Nematoda Life Stage, in situ reporter) PMID:11532911
- egl-18 (Putative transcription factor egl-18): (Nematoda Life Stage, in situ reporter) PMID:11532911
- pes-1 (Forkhead box protein pes-1): (Nematoda Life Stage, in situ reporter) PMID:8162851

Identifier: WBbt:0006580
Parent terms: is a embryonic cell
